Organism: Homo sapiens
Source: Rat Genome Database disease ontology annotations
Evidence codes: IAGP association of genotype and phenotype

Genes annotated directly (1):
- HLA-B (major histocompatibility complex, class I, B): IAGP from ClinVar PMID:25741868 | susceptibility, IAGP from OMIM

Disease: ankylosing spondylitis 1
A ankylosing spondylitis that has material basis in variation in the HLA-B27 allele on chromosome 6p21.3.
Identifier: DOID:0080603
Synonyms: SPDA1
Parent terms: is a ankylosing spondylitis
